succinyl-CoA metabolic process
Mus musculus, miEAA, miRPathDB GO Biological process mature

microRNAs (1):
mmu-miR-188-3p
